Organism: Homo sapiens
Source: MSigDB 2026.2.Hs, Human Phenotype Ontology

Members (61):
AARS1, ADH1C, APOE, ATP7B, ATXN2, ATXN3, ATXN8OS, CHMP2B, CMPK2, DCTN1, EIF2B1, GBA1, GRN, HLA-DQB1, HTT, JAM2, JPH3, MAPT, MMACHC, MT-CO1, MT-CO2, MT-CO3, MT-ND1, MT-ND4, MT-ND5,
MT-ND6, MT-TF, MT-TH, MT-TL1, MT-TQ, MT-TS1, MT-TS2, MT-TT, MT-TW, MYORG, NAA60, NF2, NOTCH3, NR4A2, PDGFB, PDGFRB, PLA2G6, PNPLA6, PRNP, PSEN1, RNF216, RRP12, SLC20A2, SLC9A6, SNCAIP,
SQSTM1, TBK1, TBP, TIA1, TIMM8A, TMEM106B, TREM2, TYROBP, VCP, VPS13A, XPR1

Gene list: HP_PERSONALITY_CHANGES
Personality changes. An abnormal shift in patterns of thinking, acting, or feeling. []
Exact source: HP:0000751
